Organism: Homo sapiens
Source: Harmonizome dataset Pathway Commons Protein-Protein Interactions
Set type: interacting protein
Association: protein-protein associations from low-throughput or high-throughput protein-protein interaction data
Measurement: association by data aggregation

Genes (9):
- SFN (stratifin)
- SNU13 (small nuclear ribonucleoprotein 13)
- LUM (lumican)
- OGN (osteoglycin)
- FMOD (fibromodulin)
- PRELP (proline and arginine rich end leucine rich repeat protein)
- KERA (keratocan)
- ACAN (aggrecan)
- OMD (osteomodulin)

Gene set: CHST1
carbohydrate (keratan sulfate Gal-6) sulfotransferase 1. This locus encodes a member of the keratin sulfotransferase family of proteins. The encoded enzyme catalyzes the sulfation of the proteoglycan keratin. [provided by RefSeq, Aug 2011] (NCBI Entrez Gene Database, 8534)
Link: http://www.ncbi.nlm.nih.gov/gene/8534
